Organism: Homo sapiens
Source: miEAA, NPInter mature

microRNAs (2):
hsa-miR-493-5p hsa-miR-190a-5p

microRNA set: RP11-319G6.1
